decreased retinal rod cell number
Mus musculus (genes given as human orthologs), Harmonizome dataset MPO Gene-Phenotype Associations

reduced number of one of the photoreceptor cell types of the vertebrate retina, in which the photopigment is in stacks of membranous disks separate from the outer cell membrane (Mammalian Phenotype Ontology, MP_0008453)

Link: http://www.informatics.jax.org/searches/Phat.cgi?id=MP:0008453
Set type: phenotype
Association: gene-phenotype associations from phenotyping studies of knockout mice
Measurement: association by various assays depending on phenotype

Genes (8):
ATOH7 FOS MITF NRL PDE6B PRPH2 RD3 RHO
